Organism: Homo sapiens
Source: Enrichr library Rare Diseases GeneRIF Gene Lists
Set type: genes associated with a disease
Resource: https://www.ncbi.nlm.nih.gov/gene/about-generif

Genes (31):
- ABCB11 (ATP binding cassette subfamily B member 11)
- AFP (alpha fetoprotein)
- AHCY (adenosylhomocysteinase)
- BECN1 (beclin 1)
- CASP3 (caspase 3)
- CASP7 (caspase 7)
- CASP8 (caspase 8)
- CASP9 (caspase 9)
- CTNNB1 (catenin beta 1)
- CXCL8 (C-X-C motif chemokine ligand 8)
- CYP2W1 (cytochrome P450 family 2 subfamily W member 1)
- DLK1 (delta like non-canonical Notch ligand 1)
- EPCAM (epithelial cell adhesion molecule)
- EZH2 (enhancer of zeste 2 polycomb repressive complex 2 subunit)
- FBXO2 (F-box protein 2)
- GPD1 (glycerol-3-phosphate dehydrogenase 1)
- IL6 (interleukin 6)
- IL6R (interleukin 6 receptor)
- JAK2 (Janus kinase 2)
- MIR99A (microRNA 99a)
- PHF20 (PHD finger protein 20)
- PHF6 (PHD finger protein 6)
- PPARA (peroxisome proliferator activated receptor alpha)
- PTPN11 (protein tyrosine phosphatase non-receptor type 11)
- RASSF1 (Ras association domain family member 1)
- RBMY1A1 (RNA binding motif protein Y-linked family 1 member A1)
- SERPINA1 (serpin family A member 1)
- SHH (sonic hedgehog signaling molecule)
- STAT3 (signal transducer and activator of transcription 3)
- TP53 (tumor protein p53)
- URGCP (upregulator of cell proliferation)

Set: Hepatocellular carcinoma childhood
